Organism: Drosophila melanogaster
Source: Alliance of Genome Resources disease annotations
Evidence codes: IEA electronic annotation

Associated genes (1):
- CG5902 (uncharacterized protein): implicated via orthology, IEA based on AMMECR1 (Hsa)

Disease: midface hypoplasia, hearing impairment, elliptocytosis, and nephrocalcinosis
A syndrome characterized by midface hypoplasia, hearing impairment, elliptocytosis, and nephrocalcinosis that has material basis in hemizygous mutation in the AMMECR1 gene on chromosome Xq23.
Identifier: DOID:0111859
Synonyms: AMMECR1-RELATED CONDITION; MFHIEN
Parent terms: is a X-linked recessive disease; is a nephrocalcinosis; is a syndrome; is a hereditary elliptocytosis; is a Hearing Loss; is a Craniofacial Abnormalities
